# decreased protein localization to nucleus, with protein mislocalized to cytoplasmic foci

Organism: Schizosaccharomyces pombe
Source: PomBase single-locus phenotype annotations

A cell phenotype observed in the vegetative growth phase of the life cycle in which the localization of a protein to the nucleus is decreased, and the protein is instead visible in one or a few foci or dots in the cytoplasm.

Genes whose perturbation gives this phenotype (1):
- hsp104 (heat shock protein Hsp104): hsp104delta (deletion, microscopy) PMID:25543137

Identifier: FYPO:0004810
Synonyms: decreased protein localisation to nucleus, with protein mislocalised to cytoplasmic foci; decreased protein localization to nucleus, with protein mislocalized to cytoplasmic foci, during mitotic interphase; decreased protein localization to nucleus, with protein mislocalized to cytoplasmic foci, during vegetative growth
Parent terms: is a decreased protein localization to nucleus, with protein mislocalized to cytoplasm
